Organism: Homo sapiens
Source: Harmonizome dataset Allen Brain Atlas Prenatal Human Brain Tissue Gene Expression Profiles
Set type: tissue
Association: gene-tissue associations by differential expression of gene across tissues
Measurement: gene expression by microarray

High expression (1640):
FLCN, SLC34A1, C2CD2L, MLXIP, ZNF202, OR13C4, CCDC120, GJB3, RPLP2, FADS2, CHPF2, FCHO1, TMPPE, MBD1, RPUSD1, RNF31, TUT1, RBM33, UBL4A, KRTAP10-6, ADPRS, ARHGAP33, JPX, RIPOR1, KRTAP10-3,
PHETA1, PKD1P1, INTS5, MAGEC2, GRM2, C1orf159, LINC00294, PLLP, LTB4R2, HAGLR, FLJ23867, TBKBP1, RAPGEF1, CHST13, C19orf25, CCAR2, GJB1, ZMIZ2, INTS15, RPL13A, TMSB4XP8, EEF1A1, RPL9, DNM1P35, FAM50B,
LDHAL6A, HES7, GTF3C5, TMEM222, TBX10, HNF1B, GPA33, ZNF775, SLC29A2, RPL13AP20, TSHB, INPP4A, GRINA, MAST1, AP5Z1, CMIP, PEX14, ZNF689, NPY4R, CTIF, PHC1, RELA, KIAA0513, PRECSIT, TNRC18,
MAGI3, TLE3, ARFGAP1, HDDC3, MRPS2, RNASEK, DPRX, CLEC4M, BCKDK, CFL1P1, VPS9D1, SOAT2, GPR142, SERHL2, MTCL2, ARL10, TUBB2B, CCDC28B, PEX10, TMEM151A, TMSB10, UTS2R, GSR, MYRF-AS1, DNAJC17,
RNF216, C6orf15, EXD3, PPP2R5D, NAXD, MEF2D, COX10, SH2B2, ZNF282, HOXC11, GPR119, RUSC2, AARS1, SHISA7, ACIN1, KATNB1, BPIFA1, SELENON, CXorf58, SYN1, PPP6R1, APBA3, MED24, IGFN1, USP11,
MGRN1, PRLH, SYS1, SOX18, ZFPM1, TBC1D10B, C11orf42, TSC2, ESPN, AP1G2, KLK14, RTN4R, WDR24, PIGQ, SPRR2E, LRRC14, ZNF587, CPTP, CNFN, MIR600HG, SOX12, LIG3, NEAT1, NUDT17, LOC389199,
BASP1, PARP10, RPL27, INHBE, RNPS1, ELP3, GNRH2, VPS28, MAP3K12, FBRS, SLC22A23, RASGEF1C, LMF2, LOC400590, LRG1, PTGIS, OR51D1, ZNF446, FAF1, ZNF862, GPX1, OR2A2, SLCO3A1, ICOSLG, PSG9,
EHD1, HMG20A, FAM168B, LY6G5C, SPINK7, HEYL, CCL28, GPR32, TBL3, DHX57, MPL, NFASC, RPS16, PITPNM2, TTYH3, ZNF414, MRPS34, CSH1, LMTK3, MAP2K7, RAB1B, FUT5, WASH7P, MYCN, JUP,
LCE2D, UBE2G2, ZNF548, ISLR2, SCARB1, NELFB, SLC23A3, KRT38, KIRREL1, LOC100128364, WFDC13, SSTR4, CSHL1, LINC00615, MTA1, DRICH1, CASKIN1, OSBPL7, GAL3ST3, DLGAP2, OR2A14, GH2, TMEM191B, SH3BGRL3, GPR25,
GAS8-AS1, ANGPT4, P2RY10, ZSWIM4, GMNC, WDTC1, SLX4, OR9G1, SLC17A9, UBE2DNL, SIGLEC15, DUS2, LOC100128288, EMC10, INS, TBATA, SPTBN2, ZAR1L, EVI5L, KCNMB1, SETDB1, ZNF814, DUX4L3, RSPH6A, SLC22A13,
PHETA2, ZNF827, MUC4, CTBP1, SARM1, ZNF574, SMPD4, KCNK15, NUB1, CHRNB2, MAFG-AS1, DUSP15, FOXI2, C22orf46P, GGA3, MAP1S, QSOX2, CORO7, ZC3HC1, C12orf42, SYNE3, KRTAP10-2, TTC36, MOS, CNKSR1,
DYM, LY6S-AS1, IRF2BP1, EIF4G1, HR, TCTN2, CLUH, TUBB7P, TMEM278, CZIB, HMX2, COL27A1, NKX1-2, SSBP3, LINC00957, CNTROB, KRTAP5-9, PRB3, SLC25A31, GORASP1, TRIM72, IGLON5, ZNF579, FGF8, OR6T1,
C9orf152, FTSJ1, NAP1L4, CACNA1F, CLEC10A, KCNG4, CNR2, LOC100131582, RHCG, ERN2, ZSCAN10, SIN3B, TRIM77, WDR81, BSCL2, INAFM1, SMIM22, PCDHGA5, TMEM234, SLC34A3, ADA2, AAR2, TRIM46, ST8SIA2, LINC02907,
LINC01126, CDSN, ERVV-1, SLC27A3, FGFR4, SPATA2L, ZNF835, PLA2G6, OR8B3, ALOX15B, CIZ1, MYOD1, SMARCC2, RRH, SPNS2, TLX1, OR5B21, KLK3, KAAG1, RAVER1, FFAR1, PPP1R11, SH3BP2, RANBP3, DDA1,
GMIP, KLHDC3, LCE2B, FAM47C, OSBPL5, SCGB1C1, LOC441455, SMTNL1, LOC100129434, FASTKD5, LCN1, ZSCAN22, UCN3, KPNA6, PPP1R18, MZT2B, CACNA1C, MRPL43, DGCR5, CXCL3, TEDC2, NELFA, MOGS, FADS6, IKBKG,
MYADM, TNFRSF13C, TRIO, BRF1, WFDC12, TMEM121B, MRGPRE, GATD3, OR4F21, AACS, AANAT, ZNF362, AAMP, PRSS57, ZC3H10, CRLF2, NXF3, MARCHF4, CELF3, TMEM277P, RPS25, LINC00319, MMP17, GFRA4, GPHB5,
CCL22, UPK3B, TATDN2, FNDC8, TECPR1, CACNB3, PASK, SYDE1, PTPN22, OR2AE1, MN1, LINGO4, GALR3, NMRAL1, RUNX1-IT1, TRIM62, ZNF879, ICAM4, HELZ2, MLNR, TMEM169, HOXD12, SPDYC, SPINK4, ITIH1,
MED9, B3GNT4, HNRNPU, CNPPD1, FLJ30901, IGSF23, ELAVL3, ABCD1, JOSD2, INTS4, NMUR2, OR52N4, NDOR1, LRRC74BNL, TATDN3, ZNF703, MED25, OR2J2, APOA1, CACNA1E, PNPLA3, ABCA10, HUS1B, LPAL2, GPR78,
HIPK2, PRR25, CHMP6, TAP2, KRT78, NKX2-3, CCDC70, HNF1A, REG1CP, LRRC26, KCTD10, ASMTL-AS1, FAM167B, NPC1L1, EGR3, KCNJ15, SIRPB2, UPF2, PP14571, ATP13A1, TUBB3, USP35, LOC644794, PIK3R5, IPO4,
LMAN1L, PPID, MCAT, OR14A16, TSPAN10, EZHIP, PRSS53, TUBA3E, DHX37, CILP2, ZNF789, BCL2L13, MGC34800, MAP7D1, ARMH3, MRGPRD, YJEFN3, ZNF580, CACFD1, DCST2, CCR6, EVPL, DIRAS1, CYP2B7P, LIPJ,
ZNF767P, RAET1K, RBM10, SPNS1, ZNF341, NEUROG3, KRT76, TSNARE1, LINC00315, EIF3B, SNX18, CYP11B1, ATG2A, LY9, ZNF648, PI3, OR7D4, KRTAP4-5, TELO2, PER1, VWA7, CEBPE, UBN2, KRTAP10-12, SESN2,
C19orf44, PAX1, NFKBIE, MTMR12, ZSWIM3, IGHG4, FGD1, ARTN, OR4D11, KISS1R, PRSS58, MAGEA12, TTLL8, ACKR5, KRTAP12-3, SNX30, TTLL12, UBXN7, CACNA1I, LRFN3, VARS1, SLURP1, CR1, EPOP, UFSP1,
CTXN1, TTC24, DUX4L15, HCN4, AADACL3, RAD54L2, AVPR1A, RHBDL1, TBC1D17, ARMC7, LOC650157, ZNF804B, MYO1D, RFPL4B, ZDHHC8, UTF1, CDC42EP1, ANKS3, DPEP1, TRAF4, SIRT3, MIR205HG, GRHL1, OR5V1, FGF4,
BLK, KRT81, DMRTC1, TRIM11, FLJ38379, LSR, CHRNA4, AKR1C4, BBC3, CYP2B6, LOC100130285, SHANK2-AS3, GREM1, PLBD2, KLHDC10, SMCR8, DPY19L2P4, SPRR1B, TNNT3, GDNF, ENTPD5, ZDHHC8BP, MAP3K11, GRK1, KRTAP6-1,
ARMC6, SCGB1A1, FOXB1, TRMT61A, ZMYM3, TBX22, ACSF3, CTRL, TPSD1, ADCY5, ARPC3P3, MIP, NDUFV1, CBLL2, C8A, ERICH1, EBI3, BHLHE23, KCNF1, NIBAN2, SGTA, CRTC1, SEMG2, ODAPH, DGKQ,
FLJ32742, KRTAP2-4, SERPINA10, LOC439951, C2orf42, SLC6A17, METRNL, VWA3A, NLRP2, RNPS1P1, GPR84, RARA, SCRT2, EXOC3L2, BCL3, CLPSL1, OR10C1, ERP29, PXMP4, LOC441528, KRTAP5-AS1, KRTAP21-1, LOC100132319, SMPD5, NR5A2,
HAAO, FKBP4, DCLK2, PRPF6, NFIC, CSK, CELSR3, DCHS2, CCDC166, RORC, LOC100129616, PAEP, BAG6, LOC100130856, FOXA2, PIERCE2, LOC100289290, ASB16, SEPTIN3, TTC4, SDHAP1, WDR46, OPN1MW, ANO9, CHST12,
RAB5C, ALDOA, HSD17B3, BEX1, THAP9, FBXL6, HIC2, TALDO1, SUPT16H, PLEKHG2, EOLA1-DT, EVX1, FAM151A, SNX11, CCN5, PNPLA2, TRAF7, ATOSB, OR51A7, CRAMP1, ADAMTSL4, FAM90A1, FSTL3, ABCC11, SBK2,
AGRN, CWF19L1, TCOF1, EEFSEC, ADAT3, NSD1, KRTAP5-10, MIEF2, DNASE1L2, DPP6, C1orf21, EPB41, MAS1L, ZGPAT, LOC440434, TPTEP1, VPREB3, IQCE, LCE6A, HCN2, KRTAP5-7, SF3A2, FBXL14, LENG1, ARHGAP1,
GUCA2A, UCN2, OR6C65, TBXA2R, KRT8P41, H1-0, ZNF785, AVPR2, IER5L, OR2B11, GML, DUSP8P1, WHRN, DBX1, DRD4, STAT2, RPL19, SEMA4B, SP2, SBK1, PABPC1P2, TMEM175, SHARPIN, MAPK3, OR10H4,
POFUT1, ARHGAP27, OPRD1, SNRNP70, CDC50B, UCP3, TMEM151B, SCAMP3, FBLN7, PIM3, TUBB4A, BTBD2, CD24, IL38, GRIN2D, KRTAP13-4, LHX3, PPIL2, DUS1L, MTMR9LP, NHERF2, NOP56P2, TMEM63B, MRGPRG-AS1, RETREG3,
CD300LB, KRTAP4-12, TRPV6, DTX4, POTEI, KRTAP12-4, OR1F1, OR51M1, CCDC185, ZP3, DDX56, CXorf65, PDE6G, RNF25, HMX3, ZBTB7C-AS2, CACNG4, OR10H2, LRRFIP2, BICRA, RNF207, FNIP1, TNNT2, PARD6G-AS1, BSND,
MIOX, COL6A3, ZER1, OR2A1, NANOS2, KLF14, REEP2, HMGCS2, ZNF628, CCDC97, GNB1L, LINC00442, LYPD3, ELAC2, CSAG3, CNDP2, MRPS11, ELOVL2, ZNF329, CACNG1, LOC100286946, FSCN3, AMER3, FBXO46, OR3A3,
PYY2, RFX1, INTS1, SLC13A2, MRTFA, BRD2, HIVEP3, ZNRF2P1, TUBA3C, RNASE13, TUBA3D, BAP1, CDC42EP2, ZNF358, TPRX1, ZNF787, CLCNKA, CXCL17, SLC22A12, LRRC37A6P, TUBGCP6, ACTBL2, OTOP2, GNAO1, ZNF142,
FOXJ3, PANX3, PDZD4, ORMDL3, PEX26, SCAP, CDC42EP5, HCRTR1, RBPJL, PAQR7, CUL9, USH2A, KRTAP9-4, ZNF263, EMID1, RNF214, STRN4, RHOB, CIAPIN1, PRR13P3, ESR1, NKX2-5, N4BP1, MEAK7, DBNDD1,
BCL9L, PI4KB, NF1, TBC1D2, EPHX3, CACNA1A, SIK1, PACSIN2, OR6X1, LILRA6, FLT4, ARHGAP5-AS1, KRTAP15-1, SLC12A9, PSMD1, OLMALINC, HMHB1, TARM1, CISH, ARHGEF18, IGHG2, KLK6, TNP2, SPDEF, LOC642131,
MAB21L3, PAK4, KBTBD13, FOXE1, AGAP3, RNPEPL1, JOSD1, CCT8L2, KRTAP10-7, ZDHHC5, PLXNA1, LOC644852, LINC02870, KRTAP10-1, OR4K2, CCDC12, ZNF81, PIP4K2C, SPPL2B, STK11, ZZEF1, KRTAP2-3, LBX2-AS1, SLC25A47, PRKACA,
LCE1E, ADARB2-AS1, ZC4H2, KLHL29, MBOAT7, DNAJB8, CCNQP1, CABP4, TRIML2, MAPK8IP2, AP5S1, LOC440570, BAD, H6PD, MED16, KCNK7, GALNT5, LBX1, OR6C74, LRCH4, BLOC1S3, LZTS1, ZMYND15, LINC00598, F9,
LINC01114, FUT8-AS1, TMEM143, LYZL1, CRYBB2, GDF11, LOC390760, SLC25A22, PRRT4, BMS1P4, CAMSAP3, LOC388955, KRTAP4-1, ZNF747, SSTR3, TAF6L, SEMA6C, CCDC71, MYBPHL, DOC2GP, CCDC177, PRM1, NAGLU, OR4D2, PRSS42P,
PICSAR, SH2D3C, SLC22A20P, TMEM105, THAP4, SLC5A5, TAS2R40, VWCE, DLGAP3, RASSF1, ADCY4, DEFB129, GAS2L1P2, SCGB2A2, HGS, SEZ6, POM121C, BEX3, LMNTD2, ARPC1A, EIF5A, OR7G2, GAK, LYNX1, MFSD2B,
ZNF239, TPSAB1, ARRDC1-AS1, APCS, PITX3, B4GALT2, GPR15, FLJ34521, LHB, LOC100132644, PTCRA, PIK3R6, SCGB2B2, GRAP, RNF5P1, LIMD2, INHBC, TMPRSS6, OR52W1, ESPNL, XCR1, PSMD3, DISP2, C7orf25, SPSB4,
TMEM198, ASB10, SLC1A7, ATG4B, CCDC137, GGT8P, PHOX2A, SLC25A2, ADAM30, MYL9, LBH, CT47A11, DEFB118, CKM, FLJ13744, LRRC15, SYMPK, POLR2D, MLXIPL, DHRS13, WARS1, ACTL6B, LINC00174, MIB2, DAZAP1,
TTTY7, DPP3, GOSR2, OR2C1, MON1B, TAS2R39, FOXI3, GPR35, LRCH3, GPR50, TAAR6, POLR2J2, P2RY4, ZNF19, FAM219A, TSPAN14, MED22, DGKZ, RHOT2, ZNF205, ADRM1, TRMT1, PCDHGA12, LARS1, PDCL3P4,
IGFALS, NLGN2, SEMG1, PCNX3, SLC25A28, DAB1, GID8, OR10A5, GRIK5, ASB16-AS1, ATP6V0E2, ZSCAN26, HID1, HOXC12, ATP8A2, SLC45A2, FAM47A, PRPF40B, KSR1, FCAMR, TRIM74, ADGRD2, OR5T2, LINC00475, FGF23,
TAAR8, OR10G9, GGA1, SNAPC2, PRR5-ARHGAP8, METTL13, GABRP, RTL3, GIPR, GJA9, GAB2, GPSM3, RAB35, POMZP3, WFDC5, TBC1D3P5, DLX4, PPY, ATN1, OR4D10, DMWD, MECP2, LOC284412, XYLT2, CAPNS2,
SUPT5H, GRWD1, OR4D6, AGBL2, SF3B3, C2CD4A, KHDC1L, FAR2P1, RPL37A, PKD2L1, ALPG, GPSM1, WASHC2C, CYP2W1, POLR3D, LIN37, GPX2, SOX15, NKX2-6, IFNA1, FAM138F, SLC35G4, CFP, FARSA, CASS4,
GNB3, KMT2D, MANEAL, PTMS, VAC14, SP7, KIAA1614, WNT11, ZMIZ1, CYP4Z2P, FRA10AC1, SP6, KRTAP19-7, SURF6, SUDS3, LHFPL5, COG4, RAPSN, LGI3, CCDC83, PGBDF, AIRE, MARK2, LOC729173, DACT2,
NPY6RP, MAP6D1, NLRP6, ASTN2, FOXA3, KLK9, CTRB2, OR1G1, CSNK1D, GPR150, ANKRD53, MTFMT, CTCF, LRRC63, RASSF3, SBNO2, PRKCSH, TMEM201, MAMSTR, SART1, ZNF629, ABL1, LETR1, TUBA1B, MROH6,
CABP5, ART5, RIN3, MDGA1, TSSK1B, GASK1A, LCE1C, KATNAL1, GKN1, OR13H1, NSG1, VWA5B2, CLCF1, CTTN, ZNF623, POGK, OR2M1P, MUC3A, GIGYF1, GSK3A, CIMAP1A, PIGC, ZDHHC19, BRD3OS, SIGLEC6,
APOBEC3D, ATP6V0D1, CIMIP2A, DHX8, CYP11B2, NEU3, INPP5B, BMP1, AARS2, CNNM2, ZNF48, LOC644083, RCVRN, GPR157, PIAS4, STX5, CYBC1, ZFP91, TMPRSS7, CALR, FGF3, SEC14L1, FRMD8, NOC4L, ACD,
NSUN5, GLB1L2, NTN3, HNF1A-AS1, ARSH, CHMP4B, IDO1, MINK1, HIP1R, RHOG, SLC38A12, OR6C76, ARHGAP32, RXFP3, RNF215, CADM4, SUPT20HL1, BUD23, PCDHGA7, URAD, SNAI1, MRPL2, RHOBTB2, SPATA25, SMARCA4,
SLC37A4, ABCG8, THOP1, OR2H1, KREMEN2, IL17A, FAM178B, LYPD2, DCUN1D3, MADD, SNAPC4, QPCTL, TAF6, OVOL3, PSORS1C2, KCNK9, LPAR5, SZT2, CSTL1, NOP16, PORCN, GPR156, UBL7, SCAF1, CLDN7,
SLC7A1, FAM124A, IRF8, VCY, P2RX2, SLC36A2, HAP1, OR5F1, HES4, KIR2DS4, ACAD8, CCDC187, GFRAL, APOC3, PPP2R1A, GEMIN7, LOC90834, EVC, LBX2, TCEA2, CASTOR3P, MUC12, OR51B5, SCGB3A1, TMEM240,
C1orf210, OR52N5, EIF3C, C22orf31, NAV1, GTF3C4, STIP1, GPHA2, OR13J1, SKI, PKD1, PRAMEF1, TEKT4P2, MAN1A2, NOS3, BEGAIN, TRAPPC14, LMOD2, RAMP2, ZNF620, LINC01205, MAGEB16, VAMP2, TIGD3, OR51T1,
ZNF774, OPN4, SLCO1B1, SPRR1A, OR8G2P, HTR1B, PLA2G4F, CCL24, NTHL1, HSPG2, MYRF, PROP1, LCE3E, MSLN, GOLGA3, RAB39A, RECQL5, NXF1, NDST2, EIF3CL, BCL7A, GPR75, CSF3R, SH2D7, KRTAP2-1,
NPBWR2, USP43, SLC16A2, KRTAP13-1, RTL8C, NFX1, PTGES2-DT, CLDN17, SLC38A10, ZNF844, STAG3, DOHH, MASP2, ARHGDIB, ABI3, KRT74, OR52B6, JMJD7, GTPBP1, TCAP, PLXNB3, ALKBH4, NLRP1, MGAT4D, PRDM9,
PLCD3, SOS2, ALS2CL, ESR2, INPP5K, DOK7, TMEM239, BHLHA15, FARP1, E4F1, BRSK2, BCORP1, PLA2G12B, CIAO3, PCSK6, WDR45, ZNF324B, TUBBP6, HSDL2-AS1, SHROOM1, LINC00663, ZFP64, OR1F2P, COA4, ANKRD11,
ST3GAL4, KIAA0087, GPI, G6PD, ATP2A1, ACBD4, DPH7, FBXL19, OR11A1, ZNF500, FSCB, IFNL3, ATXN2, GDF1, BPIFB2, KRTAP10-8, SCAND1, XAB2, LY6G6F, IL17RE, C6orf47, HECTD3, GPR37L1, LRRC3B, PRR23B,
VENTX, FOXR1, CES3, SYVN1, SMTN, EMILIN1, PLA2G2E, CRYGN, MIXL1, GLTP, GDI1, C11orf71, RMC1, DPM2, ASB6, SLC6A6, SLC17A4, LY6E, SPINDOC, VGLL2, MOSPD3, ANKRD54, CAPN6, IGF2BP2, SMYD5,
PVT1, SRF, C4orf50, PERM1, MRPS26, KLHL11, GPR152, LCN8, SMG9, IYD, CRY2, TMC8, YEATS2, ANHX, MISP, SPANXN5, POLR1HASP, PLAC4, TFAP2D, PDCD11, CPB1, DXO, GPR12, KRTAP1-4, TSPY1,
RNF5, TEX44, CABLES2, ALDH3B2, LARGE2, USP17L25, KCNA10, ZBP1, ATP9A, TDRKH, TMCO6, THAP3, PODXL2, PRRG2, TTBK1, NPRL3, OR6W1P, KLHDC7A, PPFIA3, MYADML, LOC100129104, CAPN5, CD3G, APH1A, WDR48,
GGT1, PRSS55, PRAMEF12, TGM7, B3GNT6, SLC9A2, CPA5, FCER1G, LOC392352, MMP28, MAFA, PNMA5, PTPRF, MYPOP, GABRR3, ANKRD28, CCDC85B, CD7, ESRP1, SACK1F, ZNF542P, IL2RB, FOXC2, LIME1, PAFAH1B3,
URB1, SPATA12, MUC21, PCDHGA8, NFATC4, KCNH4, PCOTH, SLC5A10, GPRC5D, LOC648987, RNF113B, MTMR14, SAPCD2, CDK20, PRG3, EBPL, PTPN1, MIDEAS, MAP2K2, ESRP2, FLJ45079, IFNL2, RTN4RL2, EIF6, JADE3,
MS4A15, DAB2IP, CCDC144NL, AGXT, RNF32-DT, ADCY2, NPHS1, POLM, PRICKLE4, RAB11B, DEFB132, LINC00479, HTRA4, OXCT2, PRRT1, SOX14, OR52L1, MUC6, IL9R, MRPS24, CD3E, ZDHHC9, TLX1NB, MYT1L, STAG3L1,
ENTPD6, FMNL3, PCSK4, GPR20, PLXNA4, VAPB, SLC19A1, MYB, STMN2, IFT172, PLSCR3, LILRA4, TRGV5, MYADML2, GSX1, RPL27A, CCDC40, LOC619427, SHISA5, MARCHF9, XYLB, ACHE, MARF1, PLCH2, BMP8B,
TEX13B, CC2D1A, CCL21, TNFRSF10C, LOC646938, GID4, SHPK, OR6C75, GOLGA2P11, EPS15L1, POMGNT2, PRR14L, AGR2, SPATA32, MUC2

Gene list: caudal portion of VFC (area 44)
